Relations of Homo sapiens TMEM208 in MSigDB transcription factor motif sets, through Pathway Commons

TMEM208 has its expression controlled by ELK1; FOXA1; GABPA; GABPB1; GABPB2; GTF3A; MAZ; SP1; STAT5A; STAT5B; TFAP2A.